Organism: Rattus norvegicus
Source: Rat Genome Database disease ontology annotations
Evidence codes: ISO sequence orthology

Genes annotated directly (1):
- Tmprss15 (transmembrane serine protease 15): ISO from CTD; ISO from OMIM; ISO from ClinVar PMID:11719902

Disease: enterokinase deficiency
An intestinal disease characterized by early-onset failure to thrive, edema, hypoproteinemia, diarrhea and fat malabsorption that has material basis in homozygous or compound heterozygous mutation in the TMPRSS15 gene on chromosome 21q21.1.
Identifier: DOID:0111667
Synonyms: congenital enterokinase deficiency; congenital enteropathy due to enteropeptidase deficiency; deficiency of enteropeptidase; enteropeptidase deficiency; TMPRSS15-RELATED CONDITION; TMPRSS15-RELATED DISORDERS
Parent terms: is a autosomal recessive disease; is a intestinal disease; is a inherited metabolic disorder
